Organism: Homo sapiens
Source: GTRD 20.06 (part 1 of 7)
Method: at least one ChIP-seq meta-cluster of the factor in the promoter, -1000 to +100 bp from the transcription start site

Bound genes (20109):
A1BG, A1BG-AS1, A2M, A2M-AS1, A2ML1, AAAS, AACS, AADACP1, AADAT, AAGAB, AAK1, AAMDC, AAMP, AANAT, AAR2, AARS1, AARS2, AARSD1, AASDH, AASDHPPT, AASS, AATF, ABCA1, ABCA10, ABCA11P,
ABCA13, ABCA15P, ABCA17P, ABCA3, ABCA4, ABCA5, ABCA6, ABCA7, ABCA8, ABCA9, ABCB10, ABCB11, ABCB6, ABCB7, ABCB8, ABCB9, ABCC1, ABCC10, ABCC12, ABCC2, ABCC3, ABCC4, ABCC5, ABCC5-AS1, ABCC9,
ABCD1, ABCD2, ABCD3, ABCD4, ABCE1, ABCF1, ABCF2, ABCF3, ABCG1, ABCG2, ABHD1, ABHD10, ABHD11, ABHD12, ABHD13, ABHD14A, ABHD14A-ACY1, ABHD14B, ABHD16A, ABHD17A, ABHD17B, ABHD17C, ABHD18, ABHD2, ABHD3,
ABHD4, ABHD5, ABHD6, ABHD8, ABI1, ABI2, ABI3, ABI3BP, ABITRAM, ABL1, ABL2, ABLIM1, ABLIM2, ABO, ABR, ABRA, ABRACL, ABRAXAS1, ABRAXAS2, ABT1, ABTB1, ABTB2, AC000035.1, AC000403.1, AC001226.1,
AC002310.2, AC002310.4, AC002456.1, AC002470.1, AC002480.4, AC002553.2, AC003092.1, AC003101.2, AC003102.1, AC003685.1, AC003991.1, AC004053.1, AC004080.2, AC004156.1, AC004223.2, AC004233.1, AC004233.2, AC004233.3, AC004241.4, AC004257.1, AC004466.2, AC004477.2, AC004528.2, AC004542.1, AC004637.1,
AC004702.1, AC004771.2, AC004771.3, AC004771.4, AC004803.1, AC004825.2, AC004832.5, AC004839.2, AC004854.2, AC004869.2, AC004870.2, AC004870.4, AC004895.1, AC004908.2, AC004946.2, AC005005.3, AC005100.1, AC005154.3, AC005162.2, AC005180.1, AC005180.2, AC005224.1, AC005229.4, AC005253.1, AC005256.1,
AC005280.1, AC005288.1, AC005304.1, AC005323.1, AC005332.1, AC005332.4, AC005332.6, AC005342.1, AC005342.2, AC005355.1, AC005520.5, AC005523.1, AC005540.1, AC005586.2, AC005606.1, AC005614.1, AC005618.1, AC005625.1, AC005632.3, AC005696.1, AC005703.1, AC005736.2, AC005759.1, AC005779.2, AC005785.1,
AC005786.2, AC005828.2, AC005828.4, AC005837.4, AC005908.2, AC005912.2, AC005920.1, AC005920.4, AC005921.2, AC005972.1, AC005972.3, AC006111.1, AC006115.1, AC006157.1, AC006159.2, AC006213.2, AC006238.1, AC006299.1, AC006449.2, AC006449.6, AC006483.2, AC006504.1, AC006504.7, AC006581.1, AC006946.3,
AC006947.1, AC006974.2, AC007014.1, AC007029.1, AC007036.1, AC007100.1, AC007250.1, AC007336.2, AC007384.1, AC007389.5, AC007405.3, AC007448.3, AC007495.1, AC007513.1, AC007637.1, AC007663.3, AC007686.3, AC007728.3, AC007834.1, AC007879.3, AC007881.2, AC007881.3, AC007923.4, AC007950.2, AC007952.4,
AC007991.2, AC008050.1, AC008063.2, AC008080.3, AC008115.1, AC008115.3, AC008149.1, AC008164.1, AC008250.2, AC008264.2, AC008403.3, AC008406.3, AC008429.3, AC008438.2, AC008443.3, AC008443.4, AC008543.5, AC008569.1, AC008572.1, AC008592.2, AC008608.2, AC008622.2, AC008676.1, AC008686.1, AC008734.2,
AC008735.2, AC008738.1, AC008738.2, AC008750.5, AC008753.2, AC008759.3, AC008763.1, AC008764.6, AC008764.7, AC008799.2, AC008808.1, AC008840.1, AC008875.1, AC008883.1, AC008885.2, AC008895.1, AC008897.2, AC008937.1, AC008966.2, AC009063.1, AC009086.2, AC009088.3, AC009093.2, AC009093.4, AC009093.6,
AC009097.3, AC009118.2, AC009120.4, AC009126.1, AC009127.1, AC009133.2, AC009133.4, AC009137.1, AC009159.2, AC009163.7, AC009166.1, AC009271.1, AC009292.2, AC009309.1, AC009336.1, AC009336.2, AC009403.2, AC009464.1, AC009480.1, AC009486.1, AC009495.3, AC009509.2, AC009522.1, AC009560.1, AC009570.1,
AC009630.2, AC009686.1, AC009779.5, AC009806.1, AC009812.1, AC009950.1, AC009961.1, AC009965.1, AC009975.2, AC010105.1, AC010196.1, AC010198.1, AC010201.1, AC010201.2, AC010205.1, AC010271.2, AC010273.2, AC010280.1, AC010280.3, AC010307.3, AC010319.3, AC010327.5, AC010333.3, AC010336.1, AC010487.3,
AC010504.1, AC010654.1, AC010735.2, AC010737.1, AC010761.2, AC010761.5, AC010761.6, AC010883.1, AC010894.3, AC010913.1, AC010997.2, AC010997.3, AC010997.5, AC011373.1, AC011374.1, AC011445.2, AC011466.1, AC011466.3, AC011468.5, AC011473.1, AC011474.3, AC011495.3, AC011498.1, AC011498.3, AC011509.1,
AC011518.1, AC011586.1, AC011595.1, AC011595.2, AC011601.1, AC011700.1, AC011726.3, AC011731.1, AC011815.1, AC011815.2, AC011840.3, AC012065.1, AC012150.1, AC012306.2, AC012313.7, AC012313.9, AC012358.3, AC012368.1, AC012442.2, AC012485.1, AC012508.2, AC012531.1, AC012564.1, AC012615.1, AC012615.5,
AC012676.1, AC012676.3, AC013394.1, AC013451.2, AC013472.2, AC013480.1, AC013565.3, AC013726.1, AC015574.1, AC015660.2, AC015712.1, AC015712.7, AC015726.1, AC015726.2, AC015795.1, AC015802.4, AC015802.5, AC015813.1, AC015813.4, AC015818.2, AC015819.2, AC015849.2, AC015849.3, AC015871.4, AC015909.4,
AC015911.2, AC015912.3, AC015967.1, AC016027.1, AC016257.1, AC016405.2, AC016526.4, AC016700.3, AC016722.1, AC016737.2, AC016738.1, AC016745.2, AC016747.3, AC016773.1, AC016831.1, AC016876.3, AC016877.3, AC017083.1, AC017104.1, AC017104.3, AC018362.2, AC018521.3, AC018521.7, AC018553.1, AC018553.2,
AC018653.1, AC018653.3, AC018761.2, AC018761.3, AC018767.2, AC018904.2, AC018926.2, AC019131.1, AC019197.1, AC019211.1, AC019254.1, AC019254.2, AC019349.1, AC020551.1, AC020656.1, AC020656.2, AC020659.2, AC020703.1, AC020743.3, AC020765.2, AC020891.1, AC020905.1, AC020910.5, AC020922.4, AC020978.4,
AC020978.5, AC021016.3, AC021231.1, AC021422.1, AC021491.1, AC021491.3, AC021506.1, AC021594.1, AC021594.2, AC021678.2, AC021739.2, AC022007.1, AC022031.1, AC022098.2, AC022098.4, AC022146.2, AC022154.1, AC022167.1, AC022182.1, AC022201.2, AC022306.2, AC022364.1, AC022395.1, AC022509.3, AC022509.4,
AC022511.1, AC022613.2, AC022778.1, AC022784.3, AC022784.6, AC022893.1, AC022916.1, AC023137.1, AC023302.1, AC023310.4, AC023347.1, AC023389.1, AC023509.3, AC023790.2, AC023813.1, AC023946.1, AC024084.1, AC024267.6, AC024451.4, AC024575.1, AC024651.2, AC024909.1, AC025048.1, AC025262.1, AC025280.2,
AC025283.2, AC025287.2, AC025370.1, AC025437.3, AC025442.1, AC025465.1, AC025754.1, AC025766.1, AC025822.2, AC025946.1, AC026191.1, AC026202.2, AC026316.2, AC026347.1, AC026355.2, AC026401.2, AC026458.2, AC026470.2, AC026471.1, AC026471.4, AC026474.1, AC026523.1, AC026691.1, AC026719.1, AC026726.1,
AC026765.2, AC026770.1, AC026803.2, AC027031.2, AC027117.1, AC027307.1, AC027307.3, AC027335.1, AC027449.1, AC027644.3, AC027682.4, AC027682.6, AC027801.1, AC027801.4, AC034102.3, AC034102.6, AC040904.1, AC040914.1, AC040934.1, AC044849.1, AC048341.2, AC048383.1, AC051619.4, AC051619.6, AC051619.7,
AC051619.8, AC051649.1, AC053503.4, AC053503.5, AC055811.3, AC062015.1, AC064801.1, AC064805.1, AC064836.3, AC067750.1, AC067817.1, AC067817.2, AC067930.1, AC068025.1, AC068189.1, AC068205.1, AC068205.2, AC068234.3, AC068295.1, AC068389.2, AC068418.1, AC068473.5, AC068580.1, AC068675.1, AC068724.1,
AC068790.2, AC068790.6, AC068831.6, AC068898.2, AC068987.2, AC069079.1, AC069148.1, AC069185.1, AC069209.1, AC069213.1, AC069234.1, AC072062.1, AC073046.1, AC073050.1, AC073263.2, AC073283.2, AC073288.2, AC073314.1, AC073342.2, AC073389.1, AC073429.1, AC073508.3, AC073530.1, AC073610.2, AC073655.2,
AC073842.2, AC073896.4, AC073957.1, AC074011.1, AC074032.1, AC074044.1, AC074050.2, AC074194.1, AC074212.1, AC074257.1, AC074286.1, AC074327.1, AC078802.1, AC078842.1, AC078846.1, AC078850.2, AC078909.1, AC078929.1, AC078962.1, AC079171.1, AC079174.1, AC079305.1, AC079305.3, AC079313.2, AC079414.3,
AC079447.1, AC079584.2, AC079598.1, AC079610.1, AC079834.2, AC080013.5, AC080075.1, AC080078.1, AC080188.1, AC083843.2, AC083880.1, AC083900.1, AC084018.1, AC084018.2, AC084036.1, AC084082.1, AC084125.1, AC084211.1, AC084346.1, AC084398.2, AC084809.1, AC084864.1, AC084871.1, AC084876.1, AC087190.2,
AC087239.1, AC087257.1, AC087289.2, AC087292.1, AC087362.2, AC087388.1, AC087392.5, AC087439.2, AC087521.3, AC087623.1, AC087623.2, AC087623.3, AC087752.3, AC090023.2, AC090044.1, AC090115.1, AC090360.1, AC090409.1, AC090506.1, AC090527.3, AC090559.2, AC090607.5, AC090617.1, AC090617.2, AC090630.1,
AC090844.2, AC090912.1, AC090922.1, AC090948.2, AC090970.2, AC091027.1, AC091062.1, AC091133.3, AC091212.1, AC091271.1, AC091493.1, AC091564.2, AC091564.6, AC091814.1, AC091820.2, AC091962.1, AC091965.1, AC091979.1, AC091979.2, AC092067.1, AC092068.1, AC092112.1, AC092117.1, AC092119.3, AC092120.1,
AC092140.1, AC092143.2, AC092155.1, AC092162.2, AC092171.4, AC092279.1, AC092295.1, AC092336.1, AC092422.1, AC092431.1, AC092435.1, AC092468.1, AC092535.4, AC092611.2, AC092634.4, AC092675.1, AC092720.1, AC092794.2, AC092802.2, AC092807.2, AC092807.3, AC092944.1, AC092979.1, AC093152.1, AC093227.1,
AC093248.1, AC093249.2, AC093281.2, AC093424.1, AC093484.2, AC093484.4, AC093503.1, AC093512.1, AC093523.1, AC093534.2, AC093620.1, AC093627.3, AC093627.7, AC093677.2, AC093732.1, AC093904.1, AC093904.4, AC095050.1, AC095057.2, AC096649.1, AC096736.1, AC096920.1, AC096992.2, AC097358.2, AC097461.1,
AC097532.2, AC097641.2, AC097713.1, AC098614.1, AC098850.2, AC098934.4, AC099314.1, AC099343.2, AC099508.1, AC099524.1, AC099541.1, AC099681.2, AC099811.4, AC099811.5, AC100778.2, AC100778.3, AC100791.1, AC100791.2, AC100791.3, AC100793.2, AC100830.2, AC100835.1, AC100861.2, AC103591.3, AC103702.1,
AC103724.3, AC103925.1, AC103952.1, AC104071.1, AC104123.1, AC104187.1, AC104365.3, AC104389.5, AC104506.1, AC104564.3, AC104564.5, AC104662.2, AC104695.3, AC104695.4, AC104758.5, AC104777.1, AC104794.2, AC104961.1, AC104984.2, AC105020.6, AC105105.1, AC105137.2, AC105275.1, AC106028.2, AC106028.4,
AC106037.3, AC106738.1, AC106739.1, AC106789.1, AC106791.2, AC106798.1, AC106871.1, AC107072.1, AC107375.1, AC108058.1, AC108134.2, AC108134.3, AC108136.1, AC108142.1, AC108449.2, AC108488.1, AC108673.2, AC108751.4, AC108752.1, AC108863.2, AC108868.2, AC109322.1, AC109462.1, AC109597.2, AC110011.1,
AC110058.1, AC110285.5, AC110285.6, AC110769.2, AC111170.1, AC111182.1, AC112187.3, AC112219.2, AC112220.2, AC112236.2, AC112721.1, AC112721.2, AC112907.1, AC112907.3, AC113146.1, AC113418.1, AC114271.1, AC114488.3, AC114489.1, AC114550.3, AC114730.1, AC114776.1, AC114803.1, AC114808.1, AC114814.1,
AC114939.1, AC114956.1, AC114956.3, AC115102.1, AC115618.1, AC116021.1, AC116025.2, AC116036.2, AC116348.3, AC116351.2, AC116609.2, AC116667.1, AC117383.1, AC117394.2, AC117498.1, AC118553.1, AC118658.1, AC118754.2, AC118755.2, AC119396.1, AC119427.1, AC120024.1, AC120498.9, AC121338.2, AC121761.2,
AC121764.2, AC123595.2, AC123768.2, AC123912.1, AC123912.2, AC124067.1, AC124067.2, AC124067.4, AC124276.1, AC124283.1, AC125494.1, AC125603.4, AC125613.1, AC126118.1, AC126696.1, AC126763.1, AC127002.2, AC127024.2, AC127459.1, AC127496.2, AC127496.3, AC127496.5, AC127522.1, AC128687.2, AC128709.1,
AC130343.2, AC130371.1, AC131009.2, AC131235.3, AC131254.2, AC131934.1, AC132872.1, AC132872.3, AC133106.1, AC133550.3, AC133552.5, AC134043.2, AC134349.1, AC134682.1, AC134772.1, AC135048.2, AC135048.3, AC135050.4, AC135050.5, AC135166.1, AC135178.4, AC135279.4, AC135371.1, AC135782.3, AC136475.4,
AC136475.5, AC136475.7, AC137579.1, AC137590.2, AC137630.2, AC137630.3, AC137834.2, AC137936.1, AC138123.1, AC138207.4, AC138466.1, AC139149.1, AC139530.1, AC139887.1, AC140118.1, AC140725.1, AC142472.1, AC144450.1, AC144836.1, AC145124.1, AC145207.1, AC145207.2, AC145207.7, AC145285.3, AC145285.6,
AC145423.3, AC211433.2, AC211476.2, AC231533.1, AC233280.1, AC233992.1, AC233992.3, AC239799.1, AC242426.2, AC242426.3, AC242842.1, AC243547.2, AC243571.2, AC243585.2, AC243773.1, AC243829.1, AC243960.1, AC243960.3, AC243965.2, AC244034.2, AC244453.1, AC244453.2, AC244453.3, AC244517.11, AC245014.1,
AC245014.3, AC245052.1, AC245140.2, AC246680.1, AC246787.2, AC254629.1, AC254633.1, ACAA1, ACAA2, ACACA, ACACB, ACAD10, ACAD11, ACAD8, ACAD9, ACADM, ACADS, ACADSB, ACADVL, ACAP1, ACAP2, ACAP3, ACAT1, ACAT2, ACBD3,
ACBD4, ACBD5, ACCS, ACD, ACER2, ACER3, ACIN1, ACKR1, ACKR2, ACKR4, ACLY, ACO1, ACO2, ACOD1, ACOT1, ACOT11, ACOT13, ACOT2, ACOT6, ACOT7, ACOT8, ACOT9, ACOX1, ACOX2, ACOX3,
ACP1, ACP2, ACP3, ACP6, ACP7, ACRBP, ACSF2, ACSF3, ACSL1, ACSL3, ACSL4, ACSL5, ACSM1, ACSM3, ACSS1, ACSS2, ACSS3, ACTA2, ACTA2-AS1, ACTB, ACTG1, ACTG1P24, ACTG1P25, ACTG2, ACTL6A,
ACTMAP, ACTN1, ACTN1-DT, ACTN3, ACTN4, ACTR10, ACTR1A, ACTR1B, ACTR2, ACTR3, ACTR3-AS1, ACTR3B, ACTR3C, ACTR5, ACTR6, ACTR8, ACTRT3, ACVR1, ACVR1B, ACVR2A, ACVR2B, ACVR2B-AS1, ACVRL1, ACY1, ACY3,
ACYP1, ACYP2, AD000671.3, ADA, ADA2, ADAM10, ADAM11, ADAM12, ADAM15, ADAM17, ADAM19, ADAM22, ADAM23, ADAM28, ADAM33, ADAM9, ADAMDEC1, ADAMTS1, ADAMTS10, ADAMTS12, ADAMTS14, ADAMTS15, ADAMTS17, ADAMTS3, ADAMTS4,
ADAMTS5, ADAMTS6, ADAMTS7, ADAMTS7P4, ADAMTS9, ADAMTS9-AS1, ADAMTS9-AS2, ADAMTSL2, ADAMTSL4, ADAMTSL5, ADAP1, ADAP2, ADAR, ADARB1, ADAT1, ADAT2, ADAT3, ADCK1, ADCK2, ADCK5, ADCY3, ADCY4, ADCY5, ADCY6, ADCY6-DT,
ADCY7, ADCY9, ADCYAP1, ADD1, ADD2, ADD3, ADGRA2, ADGRA3, ADGRB2, ADGRB3, ADGRD1, ADGRE1, ADGRE2, ADGRE3, ADGRE5, ADGRF3, ADGRF5P1, ADGRG1, ADGRG3, ADGRG5, ADGRL1, ADGRL1-AS1, ADGRL2, ADGRL3, ADGRV1,
ADH5, ADH7, ADHFE1, ADI1, ADIPOR1, ADIPOR2, ADIRF, ADISSP, ADK, ADM, ADNP, ADNP-AS1, ADNP2, ADO, ADORA3, ADPGK, ADPGK-AS1, ADPRHL1, ADPRM, ADPRS, ADRA1A, ADRA1B, ADRA1D, ADRA2C, ADRB1,
ADRM1, ADSL, ADSS1, ADSS2, ADTRP, AEBP1, AEBP2, AEN, AF107885.2, AF111167.1, AF111169.3, AF124730.1, AF127936.1, AF129075.2, AF129408.1, AF130359.1, AF181450.1, AF213884.3, AF274854.1, AFAP1, AFAP1L1, AFAP1L2, AFF1, AFF3, AFF4,
AFF4-DT, AFG1L, AFG2A, AFG2B, AFG3L1P, AFG3L2, AFMID, AFTPH, AGA, AGAP1, AGAP2, AGAP3, AGAP4, AGBL2, AGBL3, AGBL5, AGBL5-AS1, AGFG1, AGFG2, AGGF1, AGK, AGK-DT, AGL, AGMAT, AGMO,
AGO1, AGO2, AGO3, AGPAT1, AGPAT2, AGPAT3, AGPAT4, AGPAT5, AGPS, AGPS-DT, AGR2, AGRN, AGT, AGTPBP1, AGTRAP, AGXT, AHCTF1, AHCY, AHCYL1, AHCYL2, AHDC1, AHI1, AHI1-DT, AHNAK, AHNAK2,
AHR, AHRR, AHSA1, AHSA2P, AIDA, AIF1, AIFM1, AIFM2, AIG1, AIG1P1, AIM2, AIMP1, AIMP2, AIP, AIRIM, AJ003147.1, AJ009632.1, AJ009632.2, AJUBA, AK1, AK2, AK3, AK4, AK5, AK6,
AK7, AK9, AKAP1, AKAP1-DT, AKAP10, AKAP11, AKAP12, AKAP13, AKAP17A, AKAP19, AKAP2, AKAP3, AKAP6, AKAP7, AKAP8, AKAP8L, AKAP9, AKIP1, AKIRIN1, AKIRIN2, AKNA, AKNAD1, AKR1A1, AKR1B1, AKR1B15,
AKR1C3, AKR1D1, AKR1E2, AKR7A2, AKT1, AKT1S1, AKT2, AKT3, AKTIP, AL008635.1, AL008721.2, AL020994.1, AL020996.1, AL020997.2, AL021026.1, AL021408.1, AL021578.1, AL021878.2, AL022157.1, AL022313.2, AL022315.1, AL022328.3, AL023803.3, AL023806.1, AL023806.2,
AL023881.1, AL031056.1, AL031123.2, AL031280.1, AL031386.1, AL031432.3, AL031587.4, AL031599.1, AL031665.2, AL031666.3, AL031710.2, AL031733.2, AL031848.1, AL031848.2, AL033384.1, AL033504.1, AL033528.2, AL034349.1, AL034374.1, AL034397.2, AL034428.1, AL034548.1, AL035404.2, AL035420.1, AL035420.3,
AL035427.1, AL035458.2, AL035701.1, AL049569.1, AL049597.2, AL049780.2, AL049796.1, AL049835.1, AL049869.2, AL049871.1, AL049874.3, AL050403.2, AL078612.1, AL080251.1, AL080276.2, AL096869.3, AL109614.1, AL109741.3, AL109811.4, AL109945.1, AL109954.1, AL117332.1, AL117335.1, AL117378.2, AL117379.1,
AL118558.3, AL121672.1, AL121672.3, AL121760.1, AL121761.1, AL121796.1, AL121845.4, AL121890.3, AL121890.5, AL121892.1, AL121895.2, AL121906.1, AL121929.2, AL121944.1, AL121985.1, AL121987.1, AL121992.2, AL122008.1, AL122023.1, AL132655.3, AL132711.1, AL132712.1, AL132801.1, AL132857.1, AL133268.3,
AL133330.1, AL133346.1, AL133370.1, AL133396.2, AL133467.2, AL133481.1, AL133551.1, AL135746.1, AL135818.1, AL135818.2, AL135905.1, AL136038.2, AL136090.1, AL136115.2, AL136131.2, AL136131.3, AL136141.1, AL136301.1, AL136309.4, AL136361.1, AL136501.1, AL136982.7, AL136987.1, AL137003.2, AL137009.1,
AL137024.1, AL137026.1, AL137060.3, AL137798.1, AL137802.2, AL137856.1, AL138760.1, AL138762.1, AL138767.1, AL138831.1, AL138831.2, AL138899.1, AL138963.1, AL138966.2, AL138995.1, AL139035.1, AL139099.4, AL139142.1, AL139161.1, AL139246.5, AL139286.2, AL139288.1, AL139383.1, AL139384.2, AL139412.1,
AL139420.2, AL139424.1, AL139807.1, AL157392.5, AL157400.5, AL157413.1, AL157762.1, AL157786.1, AL157813.1, AL157871.5, AL157888.1, AL157904.1, AL158055.1, AL158071.4, AL158151.3, AL158152.2, AL158207.2, AL158211.2, AL158211.3, AL158211.4, AL158817.1, AL158832.1, AL158835.2, AL159153.1, AL160286.3,
AL160290.1, AL160291.1, AL160313.1, AL160408.2, AL161421.1, AL161640.1, AL161668.1, AL161669.3, AL161729.1, AL161729.2, AL161756.1, AL161772.1, AL161785.2, AL161785.3, AL161937.1, AL162171.1, AL162231.2, AL162258.2, AL162274.1, AL162311.3, AL162386.2, AL162412.1, AL162497.1, AL162591.2, AL162595.2,
AL162726.1, AL162727.1, AL163953.1, AL353622.2, AL353651.1, AL353708.1, AL353708.3, AL353771.1, AL353801.3, AL353803.4, AL353803.5, AL353813.1, AL354707.1, AL354813.1, AL354892.1, AL354919.1, AL354919.2, AL354956.1, AL354984.1, AL355001.2, AL355075.3, AL355075.4, AL355297.2, AL355297.3, AL355303.1,
AL355310.1, AL355490.2, AL355526.1, AL355607.1, AL355803.1, AL355816.2, AL355922.4, AL356017.1, AL356055.1, AL356311.1, AL356414.1, AL356441.1, AL356488.2, AL356961.1, AL356966.1, AL357033.3, AL357054.4, AL357078.1, AL357140.2, AL357172.1, AL357314.1, AL357514.1, AL357673.2, AL358472.4, AL358790.1,
AL358933.1, AL359182.1, AL359232.1, AL359258.2, AL359397.1, AL359551.1, AL359636.1, AL359710.1, AL359711.2, AL359878.1, AL359915.1, AL359979.1, AL360012.1, AL360182.2, AL360268.1, AL360270.3, AL365181.4, AL365205.3, AL365295.1, AL365356.1, AL365436.2, AL390728.5, AL390866.1, AL391069.3, AL391262.1,
AL391335.1, AL391422.3, AL391834.2, AL391863.2, AL392046.1, AL392083.1, AL392089.1, AL392172.1, AL442128.2, AL442638.1, AL445074.1, AL445190.1, AL445471.2, AL445645.1, AL449266.1, AL449423.1, AL450003.1, AL450344.3, AL450468.1, AL450468.2, AL450992.1, AL451007.2, AL451085.1, AL451164.1, AL512347.1,
AL512506.1, AL512604.3, AL512625.2, AL512649.2, AL513122.2, AL513211.1, AL513320.1, AL513324.1, AL513523.3, AL513523.4, AL583722.1, AL583722.2, AL583852.1, AL589843.1, AL590302.1, AL590302.2, AL590644.1, AL590666.1, AL590714.1, AL590787.1, AL590822.1, AL591770.1, AL591845.1, AL592071.1, AL592146.1,
AL592164.1, AL592166.1, AL592295.4, AL592424.1, AL592430.1, AL592430.2, AL592431.2, AL592466.1, AL596094.1, AL596442.2, AL603840.1, AL627171.1, AL645465.1, AL645608.1, AL645608.2, AL645608.8, AL645939.4, AL645941.1, AL662844.4, AL662884.1, AL663074.1, AL669970.2, AL672277.1, AL691403.2, AL691432.2,
AL691482.3, AL731577.1, AL731577.2, AL732292.2, AL732314.6, ALAD, ALAS1, ALCAM, ALDH16A1, ALDH18A1, ALDH1A1, ALDH1A2, ALDH1A3, ALDH1A3-AS1, ALDH1B1, ALDH1L1, ALDH1L2, ALDH2, ALDH3A1, ALDH3A2, ALDH3B1, ALDH4A1, ALDH5A1, ALDH6A1, ALDH7A1,
ALDH9A1, ALDOA, ALDOC, ALG1, ALG10, ALG10B, ALG11, ALG12, ALG13, ALG14, ALG1L10P, ALG1L2, ALG2, ALG3, ALG5, ALG6, ALG8, ALG9, ALK, ALKBH1, ALKBH2, ALKBH3, ALKBH3-AS1, ALKBH4, ALKBH5,
ALKBH6, ALKBH7, ALKBH8, ALMS1, ALOX5AP, ALOXE3, ALPK1, ALPK2, ALPL, ALS2, ALYREF, AMACR, AMANZI, AMBRA1, AMD1, AMDHD1, AMDHD2, AMER1, AMIGO2, AMIGO3, AMMECR1, AMMECR1L, AMN, AMN1, AMN1-AS1,
AMOT, AMOTL1, AMOTL2, AMPD2, AMPD3, AMPH, AMY2B, AMZ1, AMZ2, AMZ2P1, ANAPC1, ANAPC10, ANAPC11, ANAPC13, ANAPC15, ANAPC16, ANAPC2, ANAPC4, ANAPC5, ANAPC7, ANG, ANGEL1, ANGEL2, ANGPTL1, ANGPTL2,
ANGPTL4, ANGPTL6, ANK1, ANK2, ANK3, ANKAR, ANKDD1A, ANKEF1, ANKFY1, ANKH, ANKHD1, ANKHD1-DT, ANKHD1-EIF4EBP3, ANKIB1, ANKLE1, ANKLE2, ANKMY1, ANKMY2, ANKRA2, ANKRD1, ANKRD10, ANKRD11, ANKRD11-AS2, ANKRD11-DT, ANKRD12,
ANKRD13A, ANKRD13B, ANKRD13C, ANKRD13C-DT, ANKRD13D, ANKRD16, ANKRD17, ANKRD17-DT, ANKRD18B, ANKRD19P, ANKRD22, ANKRD23, ANKRD24, ANKRD26, ANKRD27, ANKRD28, ANKRD29, ANKRD31, ANKRD33B, ANKRD34A, ANKRD36, ANKRD36B, ANKRD36BP2, ANKRD36C, ANKRD37,
ANKRD39, ANKRD40, ANKRD42, ANKRD42-DT, ANKRD44, ANKRD46, ANKRD49, ANKRD50, ANKRD52, ANKRD53, ANKRD54, ANKRD55, ANKRD55-AS1, ANKRD60, ANKRD7, ANKRD9, ANKS1A, ANKS1B, ANKS3, ANKS6, ANKUB1, ANKZF1, ANLN, ANO1, ANO10,
ANO4, ANO6, ANO7, ANO8, ANP32A, ANP32AP1, ANP32B, ANP32E, ANPEP, ANTKMT, ANTXR1, ANTXR2, ANXA1, ANXA11, ANXA2, ANXA2R, ANXA2R-AS1, ANXA3, ANXA4, ANXA5, ANXA6, ANXA7, ANXA9, AOAH, AOC3,
AOPEP, AOX2P, AP000235.1, AP000282.1, AP000317.1, AP000347.2, AP000350.5, AP000355.1, AP000432.1, AP000640.1, AP000692.2, AP000753.1, AP000757.2, AP000769.2, AP000781.1, AP000786.1, AP000808.1, AP000864.1, AP000892.1, AP000894.3, AP000894.4, AP000911.1, AP000915.2, AP000936.1, AP000944.1,
AP001046.1, AP001062.2, AP001099.1, AP001107.2, AP001107.3, AP001107.5, AP001160.3, AP001172.1, AP001172.2, AP001178.1, AP001180.2, AP001189.5, AP001267.1, AP001267.2, AP001267.4, AP001269.4, AP001330.4, AP001350.1, AP001363.1, AP001363.2, AP001372.1, AP001381.1, AP001412.1, AP001432.1, AP001437.1,
AP001442.1, AP001453.1, AP001496.1, AP001619.1, AP001970.1, AP002336.2, AP002433.1, AP002478.2, AP002770.1, AP002892.2, AP003031.1, AP003064.2, AP003068.1, AP003068.3, AP003071.4, AP003119.1, AP003119.3, AP003174.1, AP003351.1, AP003354.2, AP003392.4, AP003400.1, AP003419.2, AP003419.3, AP003472.2,
AP003476.1, AP003555.1, AP003680.1, AP003718.1, AP004609.1, AP004609.3, AP005131.2, AP005137.2, AP005264.1, AP005264.4, AP005271.1, AP005273.1, AP005329.3, AP005432.2, AP006287.2, AP006621.1, AP006621.4, AP006623.1, AP1AR, AP1B1, AP1G1, AP1G2, AP1M1, AP1M2, AP1S1,
AP1S2, AP1S3, AP2A1, AP2A2, AP2B1, AP2M1, AP2S1, AP3B1, AP3B2, AP3D1, AP3M1, AP3M2, AP3S1, AP3S2, AP4B1, AP4E1, AP4M1, AP4S1, AP5B1, AP5M1, AP5S1, AP5Z1, APAF1, APBA1, APBA2,
APBA3, APBB1, APBB1IP, APBB2, APBB3, APC, APC2, APCDD1, APEH, APEX1, APEX2, APH1A, APH1B, API5, APIP, APLF, APLP2, APMAP, APOBEC3A, APOBEC3B, APOBEC3C, APOBEC3D, APOBEC3F, APOBEC3G, APOBEC3H,
APOBR, APOC1, APOC2, APOD, APOE, APOH, APOL1, APOL2, APOL3, APOL4, APOL6, APOLD1, APOM, APOO, APOOL, APP, APP-DT, APPBP2, APPL1, APPL2, APRT, APTR, APTX, AQP1, AQP11,
AQP3, AQP7, AQP9, AQR, AR, ARAF, ARAP1, ARAP2, ARAP2-AS1, ARAP3, ARB2A, ARC, ARCN1, AREG, AREL1, ARF1, ARF3, ARF4, ARF5, ARF6, ARFGAP1, ARFGAP2, ARFGAP3, ARFGEF1, ARFGEF1-DT,
ARFGEF2, ARFGEF3, ARFIP1, ARFIP2, ARFRP1, ARG2, ARGLU1, ARHGAP1, ARHGAP10, ARHGAP11A, ARHGAP11B-DT, ARHGAP12, ARHGAP15, ARHGAP17, ARHGAP18, ARHGAP19, ARHGAP19-SLIT1, ARHGAP21, ARHGAP22, ARHGAP24, ARHGAP25, ARHGAP26, ARHGAP27, ARHGAP27P1-BPTFP1-KPNA2P3, ARHGAP28,
ARHGAP29, ARHGAP29-AS1, ARHGAP30, ARHGAP31, ARHGAP31-AS1, ARHGAP32, ARHGAP33, ARHGAP4, ARHGAP42, ARHGAP42-AS1, ARHGAP44, ARHGAP45, ARHGAP5, ARHGAP6, ARHGAP9, ARHGDIA, ARHGDIB, ARHGEF1, ARHGEF10, ARHGEF10L, ARHGEF11, ARHGEF12, ARHGEF17, ARHGEF17-AS1, ARHGEF18,
ARHGEF19, ARHGEF2, ARHGEF2-AS1, ARHGEF2-AS2, ARHGEF25, ARHGEF26, ARHGEF26-AS1, ARHGEF28, ARHGEF3, ARHGEF37, ARHGEF39, ARHGEF5, ARHGEF6, ARHGEF7, ARHGEF7-AS2, ARHGEF9, ARID1A, ARID1B, ARID2, ARID3A, ARID3B, ARID3C, ARID4A, ARID4B, ARID5A,
ARID5B, ARIH1, ARIH2, ARIH2OS, ARK2N, ARL1, ARL10, ARL11, ARL13B, ARL14EP, ARL14EPL, ARL15, ARL16, ARL17A, ARL17B, ARL2, ARL2-SNX15, ARL2BP, ARL3, ARL4A, ARL4D, ARL5A, ARL5B, ARL5C, ARL6,
ARL6IP1, ARL6IP4, ARL6IP5, ARL6IP6, ARL8B, ARLNC1, ARMC1, ARMC10, ARMC2, ARMC3, ARMC5, ARMC6, ARMC7, ARMC8, ARMC9, ARMCX1, ARMCX2, ARMCX3, ARMCX4, ARMCX5, ARMCX5-GPRASP2, ARMCX6, ARMH1, ARMH3, ARMH4,
ARNT, ARNT2, ARPC1A, ARPC1B, ARPC2, ARPC3, ARPC4, ARPC4-TTLL3, ARPC5, ARPC5L, ARPIN, ARPIN-AP3S2, ARPP19, ARPP21, ARRB1, ARRB2, ARRDC1, ARRDC1-AS1, ARRDC2, ARRDC3, ARRDC3-AS1, ARRDC4, ARSA, ARSB, ARSD,
ARSF, ARSG, ARSI, ARSK, ART3, ART5, ARV1, ARVCF, ARX, AS3MT, ASAH1, ASAH2B, ASAP1, ASAP2, ASB1, ASB13, ASB16, ASB16-AS1, ASB2, ASB5, ASB6, ASB7, ASB8, ASCC1, ASCC2,
ASCC3, ASF1A, ASF1B, ASGR2, ASH1L, ASH2L, ASIC1, ASIC3, ASIC4, ASL, ASNS, ASNSD1, ASPA, ASPH, ASPHD1, ASPHD2, ASPM, ASPN, ASPSCR1, ASRGL1, ASS1, ASTE1, ASTN2, ASXL1, ASXL2,
ATAD1, ATAD2, ATAD2B, ATAD3A, ATAD3B, ATAD5, ATAT1, ATE1, ATF1, ATF2, ATF3, ATF4, ATF5, ATF6, ATF6-DT, ATF6B, ATF7, ATF7-NPFF, ATF7IP, ATF7IP2, ATG10, ATG101, ATG12, ATG13, ATG14,
ATG16L1, ATG16L2, ATG2A, ATG2B, ATG3, ATG4A, ATG4B, ATG4C, ATG4D, ATG5, ATG7, ATG9A, ATIC, ATL1, ATL2, ATL3, ATM, ATMIN, ATN1, ATOH8, ATOSA, ATOSB, ATOX1, ATP10A, ATP10D,
ATP11A, ATP11B, ATP11C, ATP13A1, ATP13A2, ATP13A3, ATP13A4, ATP1A1, ATP1A1-AS1, ATP1B1, ATP1B2, ATP1B3, ATP23, ATP2A1, ATP2A1-AS1, ATP2A2, ATP2A3, ATP2B1, ATP2B3, ATP2B4, ATP2C1, ATP5F1A, ATP5F1B, ATP5F1C, ATP5F1D,
ATP5F1E, ATP5IF1, ATP5MC1, ATP5MC2, ATP5MC3, ATP5ME, ATP5MF, ATP5MF-PTCD1, ATP5MFP1, ATP5MG, ATP5MJ, ATP5MK, ATP5PB, ATP5PD, ATP5PF, ATP5PO, ATP6AP1, ATP6AP1-DT, ATP6AP2, ATP6V0A1, ATP6V0A2, ATP6V0B, ATP6V0C, ATP6V0CP3, ATP6V0D1,
ATP6V0D1-DT, ATP6V0E1, ATP6V0E2, ATP6V0E2-AS1, ATP6V1A, ATP6V1B1-AS1, ATP6V1B2, ATP6V1C1, ATP6V1D, ATP6V1E1, ATP6V1E2, ATP6V1F, ATP6V1G1, ATP6V1G2, ATP6V1G2-DDX39B, ATP6V1H, ATP7A, ATP7B, ATP8A1, ATP8A2, ATP8B1, ATP8B1-AS1, ATP8B2, ATP8B3, ATP8B4,
ATP9A, ATP9B, ATPAF1, ATPAF2, ATPSCKMT, ATR, ATRAID, ATRN, ATRNL1, ATRX, ATXN1, ATXN10, ATXN1L, ATXN2, ATXN2-AS, ATXN2L, ATXN3, ATXN7, ATXN7L1, ATXN7L2, ATXN7L3, ATXN7L3-AS1, ATXN7L3B, ATXN8OS, AUH,
AUNIP, AUP1, AURKA, AURKAIP1, AURKB, AUTS2, AVEN, AVIL, AVL9, AVPI1, AVPR1A, AVPR2, AXDND1, AXIN1, AXIN2, AXL, AZGP1P2, AZI2, AZIN1, AZIN2, AZU1, B2M, B3GALNT1, B3GALNT2, B3GALT1-AS1,
B3GALT4, B3GALT5, B3GALT5-AS1, B3GALT6, B3GALT9, B3GAT1, B3GAT3, B3GLCT, B3GNT2, B3GNT3, B3GNT5, B3GNT9, B4GALNT1, B4GALT1, B4GALT1-AS1, B4GALT2, B4GALT3, B4GALT4, B4GALT5, B4GALT6, B4GALT7, B4GAT1, B4GAT1-DT, B9D1, B9D2,
BAALC, BABAM1, BABAM2, BACC1, BACE1, BACE2, BACH2, BAD, BAG1, BAG2, BAG3, BAG4, BAG5, BAG6, BAHCC1, BAHD1, BAIAP2, BAIAP2-DT, BAIAP2L1, BAIAP3, BAK1, BAMBI, BANCR, BANF1, BANK1,
BANP, BAP1, BARD1, BARHL1, BARX1, BARX1-DT, BASP1, BASP1-AS1, BATF, BATF2, BATF3, BAX, BAZ1A, BAZ1A-AS1, BAZ1B, BAZ2A, BAZ2B, BAZ2B-AS1, BBC3, BBIP1, BBLN, BBOF1, BBOX1, BBS1, BBS10,
BBS12, BBS2, BBS4, BBS5, BBS7, BBS7-DT, BBS9, BBX, BCAM, BCAN-AS2, BCAP29, BCAP31, BCAR1, BCAR3, BCAS2, BCAS3, BCAS4, BCAT1, BCAT2, BCCIP, BCDIN3D, BCDIN3D-AS1, BCHE, BCKDHA, BCKDHB,
BCKDK, BCL10, BCL11A, BCL2, BCL2A1, BCL2L1, BCL2L11, BCL2L12, BCL2L13, BCL2L14, BCL2L15, BCL2L2, BCL2L2-PABPN1, BCL3, BCL6, BCL6B, BCL7A, BCL7B, BCL7C, BCL9, BCL9L, BCLAF1, BCO1, BCO2, BCOR,
BCORL1, BCR, BCRP3, BCRP8, BCS1L, BCYRN1, BDH1, BDH2, BDKRB1, BDKRB2, BDNF, BDNF-AS, BDP1, BECN1, BEGAIN, BEND3, BEND4, BEND5, BEND6, BEST1, BEST3, BET1, BET1L, BEX1, BEX2,
BEX3, BEX4, BFAR, BFSP1, BFSP2, BFSP2-AS1, BGLAP, BGN, BHLHA15, BHLHE22, BHLHE40, BHLHE40-AS1, BHLHE41, BICD1, BICD1-AS1, BICD2, BICDL1, BICDL2, BICRA, BICRA-AS2, BICRAL, BIK, BIN1, BIN2, BIN3,
BIRC2, BIRC3, BIRC5, BIRC6, BISPR, BIVM, BKGD, BLACAT1, BLCAP, BLM, BLMH, BLNK, BLOC1S1, BLOC1S2, BLOC1S3, BLOC1S4, BLOC1S5, BLOC1S5-TXNDC5, BLOC1S6, BLTP1, BLTP2, BLTP3A, BLTP3B, BLTP3B-DT, BLVRA,
BLVRB, BLZF1, BMAL1, BMAL2, BMERB1, BMF, BMI1, BMP1, BMP2, BMP2K, BMP2K-DT, BMP4, BMP6, BMP7, BMP8B, BMPER, BMPR1A, BMPR2, BMS1, BMS1P4, BMS1P4-AGAP5, BNC2, BNC2-AS1, BNIP1, BNIP2,
BNIP3, BNIP3L, BOC, BOD1, BOD1L1, BOK, BOLA1, BOLA3, BOLA3-DT, BOP1, BORA, BORCS5, BORCS7, BORCS8, BPGM, BPHL, BPI, BPIFC, BPNT1, BPNT2, BPTF, BRAF, BRAP, BRAT1, BRCA1,
BRCA2, BRCC3, BRD1, BRD10, BRD2, BRD3, BRD3OS, BRD4, BRD7, BRD7P2, BRD8, BRD9, BRF1, BRF2, BRI3, BRI3BP, BRINP2, BRINP3, BRINP3-DT, BRIP1, BRIX1, BRK1, BRME1, BRMS1, BRMS1L

Factor: CDK8 (cyclin dependent kinase 8)
